alpha-2A adrenergic receptor binding
Macaca mulatta, Gene Ontology annotations

Binding to an alpha-2A adrenergic receptor.

Identifier: GO:0031694
Parent terms: is a adrenergic receptor binding
Aspect: molecular function
Evidence codes: IEA electronic annotation

Genes annotated directly (3):
- APLP1 (amyloid beta precursor like protein 1): enables, IEA
- ADRA2C (adrenoceptor alpha 2C): enables, IEA
- ADRB1 (adrenoceptor beta 1): enables, IEA
